Organism: Homo sapiens
Source: Harmonizome dataset GWASdb SNP-Phenotype Associations
Set type: phenotype
Association: gene-phenotype associations by manual GWAS curation
Measurement: genetic association by data aggregation from genome-wide association and other genetic association studies

Genes (1635):
MUC5B, DSP, TOLLIP, TERT, APOE, XKR6, MAPT, ZKSCAN1, LRRC34, DPP9, FAM13A, IVD, MYNN, ACTRT3, CSMD1, ATP11A, AKAP13, DISP2, IL33R, STN1, BTNL2, SPPL2C, CRHR1, ARHGEF38, KANSL1,
LRRTM4, DEPTOR, NSF, HYKK, MYBPC1, WNT3, PSD3, CTNNA3, C3orf49, TUBGCP6, MCM7, CHRNA3, MTERF3, ADGRB3, CNGB1, COL21A1, WDR33, CERKL, FOXK1, SYNE1, SRGAP3, CAPN2, MAD1L1, IGSF11, MED12L,
CCSER1, MYO16, CTIF, ETV6, ZNF385D, HLA-DQA1, OFCC1, IL23R, LRP2, TMEM181, OXR1, RIMS2, UBA6, NOTCH4, GNRHR, SHISA9, BRIP1, SAMD4A, OCA2, SGCD, MICAL3, GPR137B, GABBR2, ATF6, MAML2,
GSDMC, OR52L1, RETSAT, TC2N, PLPPR4, MEP1A, ADGRF5, CPNE5, MYO7B, TMEFF2, COBLL1, SHISA6, AOAH, RCAN1, FSTL5, VAV3, TMEM267, UQCRB, ST8SIA2, LOC100507662, RBFOX1, DCLK1, LTBP1, PLAUR, MEAK7,
CPT1C, FOXN3, NRXN3, ATF7IP, SYN3, SLC22A2, WWOX, SLC25A29, KNSTRN, EPB41L4A, DROSHA, PRRC2C, FRAS1, CADPS, STOX2, PLCB4, NCOA7, LOC283299, TENM1, ANGPT2, LUC7L3, MEGF11, FER, RPA1, RNF5,
LMO3, LRRC4C, NRDE2, APBB1IP, EGFR, IL36B, TMEM71, TNXB, DOP1B, CDKAL1, ASTN2, MYO10, CD3E, FKBP14, LRFN2, ABI1, MAPT-AS1, SP140L, IGF1R, DYNC2H1, KDM4C, SLC2A13, PPP1R16B, ESR1, RNF150,
LNPK, TLE1, SHANK2, DGKB, PDE4B, GNE, CELSR1, ANXA4, NEXMIF, LMBR1, PDE1A, CNTLN, VLDLR, CSMD2, PARVA, PRKN, CASC2, CACNB2, POLG, ZP3, IL17RB, TTC7B, AKAIN1, ABCB7, RAC1,
SYT6, PTPN1, USH2A, ALDH3B2, MCTP1, RIOK1, SUGCT, ZBTB16, CYYR1, PPT2, CHL1, DHRS1, ABLIM2, STAT1, FAM194C, CIBAR1-DT, GSAP, KSR2, GRHL2, MEIS2, OPCML, PDS5A, PNOC, LSM4, NIBAN1,
PRR5L, ROBO2, SLC8A1, PDZRN4, FAH, PDZD2, GALNTL6, AARS2, C2CD2, GYS1, CRX, SLCO1C1, ANGPT1, GARRE1, MTUS1, SSC4D, ITGB3, BMERB1, MYO5B, FHIT, GRM1, GP5, KCNA2, MAGEB10, TBX15,
SFXN4, L3MBTL3, PAG1, TSHZ2, DIAPH3, CHD9, PTPRD, GABRG3, NELL1, SEPHS1, CAMKK1, GALNT18, CCSER2, SLC6A18, HBEGF, FAT4, SGPL1, CHEK2, PTPRR, NMT1, DYNC1I1, SLC2A14, KCNB1, SCEL, ZBTB20,
RAB27A, TBC1D32, NPAS3, IL1RN, KIAA0825, SYNM, PCDHA9, OR52B6, DRC5, YPEL2, ESRRG, NLRP5, FRMD4A, DAPP1, TGM4, ANK2, DUSP29, GNB1L, PHLPP1, NRG3, C22orf31, NTRK3, MSH5, CDH13, ATP10A,
LOC285768, PPP2R3A, PPARGC1B, OTOGL, CRPPA, SLC12A6, TG, DBH, CAPN13, COL27A1, SLCO1B1, IRF4, BAHD1, GPRIN3, CTNNA2, CSMD3, HERC1, CDH10, PDSS1, INSC, DCBLD2, GRAMD4, FKBP5, ST3GAL6, PALM2AKAP2,
TINAG, NRIP1, CHRM2, CCBE1, SLC9A9, CDH18, JPH3, RNF220, MAPK10, CHD4, SYNPR, ODF2L, AGAP1, PIGH, TMEM132B, MYO18B, PPP1R7, KCNB2, COL13A1, BICC1, KCTD16, KLHL1, ZNF84, GALNT14, JAZF1,
ADCY9, FAT1, MAP3K9, LPCAT1, PDE10A, MDC1, C6orf58, FBN3, RGS20, ADGB, FAM91A1, TBC1D22A, SPOCK1, EDIL3, CACNA1E, CUL4B, CHSY3, B4GALNT3, GNB1, METTL15, SEMA6D, PGBD5, BCR, THRB, GSG1L,
HYDIN, SGK1, SLC24A2, PDE11A, RPRD2, SQSTM1, ITPR1, E2F3, CPS1, F13A1, OR2L13, YWHAG, GLYATL3, NQO2, BIK, SUCLG2, SIPA1L2, PBX1, DPP10, ABCC8, HLA-DMB, MS4A6E, SLC12A2, PLB1, DOCK9,
DNAJA2, COL6A3, EFCAB6, EYS, CLSTN2, LSAMP, CDA, PRELID3A, DAGLB, FGF19, FLJ16171, DSE, STXBP6, WWC1, OLFM1, RYR2, RAB38, ABAT, TIAM1, FREM2, USP31, CHODL, SAMD12, STYK1, RELL1,
CTNND2, CLIP1, LOC728755, ITGA9, PHACTR2, MYO1B, MTMR7, AGGF1, SPTBN4, MANBA, RPS6KA2, CASQ2, TENM4, WRNIP1, C2, KIF13B, ZNF160, CNTNAP2, TP63, UBLCP1, SDCBP2, KCNMA1, DGKG, NALCN, CCDC85A,
TDRKH, KIF6, CEP44, KYNU, MYO5A, ARHGAP31, TMEFF1, LPP, CLMP, SDK1, C20orf181, DNAH5, SLC25A18, MOCOS, RGS6, NUDT21, ACSS3, CAND2, ARID1B, LINGO2, FKBP1B, SIRPG, LOC643542, NTSR1, CD101,
POLE2, SLA, PLXDC2, COL6A5, PTPN4, ARHGAP20, ZNF155, SPTA1, BMPR1B, SORCS1, DUSP14, NDUFS2, DSCAM, TMEM65, FGF14, GPC6, DNAAF2, IDH2, KIRREL3, DCC, GRIK2, MTSS1, CREB3L2, TCF4, NIPAL2,
STARD9, PKP2, MGC27382, RBM47, BFSP2, CNTNAP4, DMD, ADAMTS17, INTS4, PIGG, DIPK2B, KCTD8, STX18, CLMN, P2RX3, RORB, MGAT5, RSU1, IQSEC3, GNAO1, SHROOM4, DAAM1, FBXO8, TM4SF4, HCN4,
FUT8, BCL2, ELAPOR2, RBFOX3, SLC45A2, PARVB, FAM135B, CAMTA1, CAP2, CFAP46, TNFSF4, MARCHF2, SLC22A4, PTCHD4, NEGR1, TRPM7, SYTL5, TTC28-AS1, SUFU, CORIN, FBXL4, PCSK2, PINK1, ATP6V1G3, ZNF671,
TENM2, PER1, ANKRD24, C2CD5, GRID1, CCPG1, SPTLC3, ZNF592, VPS53, PCDH15, AMACR, KCNJ6, DCAF11, UNC13C, LARGE1, SNRPN, TRAPPC11, MACROH2A1, SCFD2, LOXHD1, FARS2, ERBB4, CEP128, BID, LIG3,
SNHG28, MEF2C, CASP9, BICD1, SGSM2, DOK6, CACNA1A, CHCHD6, TSPOAP1, TRPC5, SMG6, KIF17, LOC400682, ATP10B, NUTM1, CAPN10, ATP2C2, ATXN2L, IGSF21, ERO1B, PAK6, HHAT, TXNDC8, SFXN1, MSX2,
DEXI, SLCO1A2, PRMT8, UBE3C, DPH6, TMTC2, ERCC5, LOC285692, PPFIBP2, RASGEF1A, SOBP, FAM187B, ANO4, EMP2, TRIP11, PXYLP1, ATAT1, ARHGAP24, RTN4RL1, TTC39B, HERC3, KCNG3, ERO1A, LINC01551, CASS4,
DGKH, CARMIL1, RIMBP2, CNTN5, KCNMB4, XKR4, SNPH, TMEM63C, MSI2, FAM184A, RNF103-CHMP3, ELF4, ARHGEF10, TTC23, PHGR1, NOP9, DET1, ANKS1B, DSCR8, ANKH, SARS2, HPSE2, NXPH2, DLC1, LPAR1,
DCUN1D5, MAN1A1, EDARADD, LOC100132735, MTUS2, SLC4A11, SUSD4, DPYSL3, ACTR8, MARCHF1, PKIB, IFT43, ZFAND6, NDST4, LOC349160, TASOR2, NCKAP5, LRBA, SORBS2, GPA33, TACC2, NXPH1, ADGRL3, FAM120A2P, CCND3,
KDM4B, LOC100132891, POC1B, DOCK8, AUTS2, LOC100506474, SRD5A2, AGBL1, PPP3CA, SCN5A, MAIP1, DYNLT3, PKNOX2, BDKRB2, GULP1, PGCKA1, LOC388210, ITSN1, SMYD3, MINDY1, PRRC2B, DNER, FIG4, UGT1A10, SYT1,
GDI2, NID2, ADAM22, DNAAF4, ITGA1, KIAA1549L, CA10, LEF1, NXN, CDK14, LINC02901, TMPRSS15, PAX7, TMEM178A, DAPK1, SYAP1, C12orf42, CPNE3, HIVEP2, DAB1, LOC440292, LRRK2, VPS26C, ATP8B1, CDH23,
ANXA6, ST3GAL1, CTDSPL, FGD4, GSR, LOC100507353, PDPR, ILKAP, CYP39A1, MSRB3, DPYS, PRKCE, BATF3, DNAI2, LINC03147, SUMF1, LOC100287651, UBR7, SMC5, CLRN1-AS1, ENTREP2, ATPSCKMT, ZMAT4, TFF3, MPP7,
SCLT1, GLIS3, ALDH3B1, GLDC, NFATC2, CLNK, KCNQ3, PBLD, CDH12, PRKD3, BACE2, MEP1B, FOXP1, LRMDA, FBXO16, CLASP1, ELAVL2, CD44, ADGRA1, PASD1, OSER1, TMEM220, ROBO1, CDHR4, KNDC1,
PPP1R10, HS3ST4, DPY19L1, XRCC4, TAFA4, SDK2, ZNF106, LOC100507205, KCNH8, APRT, CDK18, STYXL2, MYO1F, UBE2N, RNF144A, THSD7A, LAMA1, ARHGAP42, MCTP2, GRM7, PAX9, SLC8A3, PECAM1, PPFIA1, PDE1C,
ASIC3, VWA8, DCUN1D1, FBXL7, VTI1A, SLIT3, MSH3, FGF2, STRBP, MIR100HG, ADCY2, VAPB, HMCN1, WHR1, SLC16A2, RNF32, RRM1, BFSP1, PELP1, PTDSS1, PRKCB, MDGA2, RAD51B, FAM47E, KLF5,
CERS3, RSPO2, CREB5, MFHAS1, MEMO1, KCNG2, LINC00486, POU6F2, NOX4, SLC2A1, ABCA13, LY86-AS1, ABCC13, MYO3B, HAVCR2, NELL2, NKAIN2, ITIH2, MTURN, SPC24, GLIS1, PARL, SLC6A19, MAMDC2, LOC100506393,
CNTN4, OSBPL6, ARHGEF3, TOR1AIP1, ADD1, IMPA1, CALN1, LOC284395, HMGCLL1, TJP2, ZNF536, CFL1P1, BTBD16, UVSSA, OSBP2, CFAP95, CACNG3, SDC4, DTNB, NBEA, SLC2A12, CMAHP, KLHDC1, HECW1, DACT1,
GALNT16, NTRK2, DMP1, NTM, TARS2, LOC100507377, PLEKHA7, ABCA1, GAS2, CACNG2, MIR99AHG, ZFP30, ESRRB, DACH1, TSC1, CHRNA2, PEX16, PRR16, PNPLA3, ZNF679, CSNK1E, NEMP2, MAN1A2, ATG4C, ERCC6L2-AS1,
EML6, SKAP1, CPA6, TADA2A, ARL15, THEMIS, ZNF571, SGCZ, MCM5, CDH4, C2orf69, PTPRT, SFMBT1, P3H3, HLA-C, GALNT17, LRP1B, KCNN1, GFOD3P, NID1, TIMP3, IL1RAPL1, TLL1, NOS1, SFMBT2,
NRK, LOC400927, KDM7A, SPTBN1, RASGRF2, HNF1B, NFKB1, ZNF664-FAM101A, RUNX2, COQ10B, ADAMTSL1, PTPN22, GRM8, BRMS1L, HS6ST3, ADARB2, KCNIP4, CHN2, WNK2, FBXW12, SEMA3E, CYP1B1-AS1, GSTZ1, TEX11, CUX1,
PIK3C2G, FRMD6, PCBP3, BNC2, AHSA1, LOC100506476, CPT1A, HMGN3, NR5A2, CACNA2D3, TSBP1, CMTM1, MR1, RORA, TMEM132E-DT, RASSF8, RUFY4, IL12A, BAG3, CSTPP1, SLC39A12, SOX5, ZNF154, GMPS, ACSBG1,
PLEKHG3, AP2B1, CLUH, SKAP2, RHOU, DPYSL5, MEGF10, DCHS2, AFTPH, CHD1L, TRAM2, COL23A1, GPC5, ST6GALNAC3, NCAPG, CDYL, EIF2AK2, PALLD, LOC100128714, ANTXRL, OSBP, FBXO17, RIMS1, PLEKHH1, KIAA0586,
ENPP2, ADPRM, PRUNE1, PHF21B, BDNF-AS, LIMCH1, APBB2, SEPTIN2, AGBL4, ZNF862, USP46, EBF1, TMEM150B, RALYL, BCRP2, RNF24, EDNRB, BMAL1, RNF43, FFAR4, IL18RAP, NLRC5, SGCG, VPS39, ASB4,
KALRN, COL4A3, GRID2, KIAA1217, SNAP23, PRKCH, CAMK1D, RNMT, CUBN, BNIPL, EPDR1, PAPSS2, LOC100506368, RHPN2, CHAT, ATP8A2, RAP1GAP, MRAS, TOMM40, HOXB3, LCORL, STUM, ACTA2, SLC6A3, RBM43,
TNNI3K, PAN3, CFAP74, TEX14, FOXC2, HAUS2, TTLL2, SLC25A48, GABRB1, SEMA3A, NAALADL2, FARP2, NFAT5, TGFBR2, ARHGAP26, CEBPZ, DLGAP1, MACROH2A2, KLHL2, SPATA6L, RAB5B, GRAMD1B, ATXN7L1, PPP1R36, LARGE2,
PTPRZ1, OARD1, RMST, PRR11, FAM20B, IL27RA, NAV2, TNFRSF11A, CPVL, RIN2, HS3ST2, MGRN1, FLT1, PAX5, GLDN, NADK, ARRDC4, SERINC5, STC1, IER3, SZRD1, MTHFD1, CADPS2, SEMA3F, RNF41,
LILRB3, FREM3, SLF1, PREP, DCDC2C, MAPK8IP1, LOC286238, NR4A1, FANCM, ATE1, AUH, PROC, IL18R1, SLC9A4, ATG16L1, LPA, IREB2, BLTP1, SCGB1A1, LDLR, NOD2, ZPBP2, GSDMB, IKZF3, SLC9A2,
CRP, ATXN2, TMEM258, IL1R1, ETS1, EIF3E, SH2B3, CHRNB4, ALG14, CARINH, PUS10, GPR65, IL36R, DNAH11, CRB1, CHRNA5, PSORS1C1, AKAP6, NKX2-3, MAGI2, ABCC1, PBX2, HLA-DPA1, TAGAP, SEZ6L,
ZC3H3, APOM, POLR1H, DUXA, ORMDL3, CHI3L1, BACH2, ERC2, SMAD3, HCG18, ABCF1, CFB, ABCC4, LACC1, LOC100505718, CHRM3, SLC30A8, MTMR3, GSDMA, CEP43, MST1, PPP1R18, STXBP5, PLXNA4, NRG1,
TMEM254, SMIM23, RNF39, PAPPA2, MGLL, STAT3, IL33, IL6R, DDX39B, PDE4D, HCG9, HIVEP3, PRKG1, TCF19, CACNA2D1, DENND1B, DCDC2, SORCS2, CLPTM1L, BPTF, SEMA5A, ANXA11, CDK2, STK39, MUCL3,
KCNQ1, STARD3, KLF12, TIMP2, MACROD2, CDH2, SBF1, PTPN2, TNFSF15, ZNF804B, AK4, EYA2, SNTG2, LOC100287329, NFIA, POLR1HASP, TTC7A, KAT2B, HNMT, CRIM1, ZMIZ1, FGF7, TTC41P, EEPD1, NDUFS4,
DCAF4, ITLN1, YEATS4, UST, KCNH1, CACNA1C, MYLK, HMGCR, DOCK2, EFEMP1, ARHGEF28, HORMAD2, ICOSLG, FAM228A, MMP14, TMEM132D, LOC100506985, ADARB1, RAD50, SCHIP1, ZFP57, TLN2, MMEL1, RAB4B, GRIN2B,
LBH, PYHIN1, HTR4, PCMTD1, SPOCK2, EYA1, DOCK10, PSMD3, SFTPD, DNAI3, GNG4, SCARB1, ICOS, SULF1, ABLIM1, GALNT10, LOC100506023, FBXO15, FLOT1, PLEK, LPIN2, PGAP3, RSAD2, ANTXR1, IL2RB,
WDR36, CPNE4, ASIC2, CPM, ABCG8, TRIM31, ZFYVE1, SLC39A10, MED24, CACNA1I, PAK5, BARX2, XXYLT1, KMO, ATPAF1, C6orf15, C1orf21, SLC25A21, WNT2, CCHCR1, LOC100129636, LRRC3B, UBE2QL1, FTO, PKP1,
RAB3C, LOC400794, ABI3BP, LRRC28, GAB1, GYS2, RBBP5, PSAP, EIF4E2, IL13, THSD4, LOC100507065, ERBB2, OR12D3, FLCN, FADS1, FCGBP, FGF13, SLC22A5, SAXO1, FADS2, PPP1R12B, EPHA5, SLC4A4, TCAP,
TRIM10, KLHL5, NEDD4L, PLCE1, ANXA5, HLA-DPB1, CMKLR1, NBAS, LDB2, SRP9, LRRC3C, TSPAN15, ATRNL1, KIF16B, LOC284294, MYRF, FAM227B, PDE3A, SPATA13, PGBD1, LRP2BP, BOC, ERCC2, RARB, CELSR2,
FEN1, IFNLR1, TAP2, SEZ6L2, TGM5, PIEZO2, SLC6A6, KCNQ5, ZNRF3, ADAMTS7, PNMT, PADI2, KCNG4, PRRC2A, TMEM163, PCNX2, PVT1, SGSM1, EEIG2, GPANK1, SEC63, ATP11AUN, COL1A2, PAMR1, ZNF670,
AGFG1, AGTR2, ATG3, NOS2, NR1I2, M6PR, PHC1, PLA1A, VARS2, MAP2K4, EML1, CDH17, KCNJ3, CHST9, STARD13, CEP170, CYP2W1, ALK, GJA1, RBMS3, ADGRG6, PCDH9, TLE2, SLC22A23, CDHR3,
ERBB3, SKIC2, ASCC2, SOCS6, PDCD6, RGS7, UBR1, ADRA1B, KCNN3, SLC7A14, AHRR, IFRD1, ACO1, JAKMIP3, P2RX7, DNAJC1, ZNF665, MKLN1, IGHMBP2, NFATC1, LOC100507424, PGM2, ZNF254, FKBP11, RARS1,
ACE, PTGS2, CALCR, SPATS2L, ERVV-2, IGSF3, TNK2, MEOX2, SLC12A1, SRP72, LOC100506457, MALRD1, KANK1, ODAD2, EGFL8, CTNNAL1, MAST3, WDR27, SLC51A, ANKS1A, USP10, TMEM72-AS1, VWDE, APBA2, TBCK,
G2E3, ANKS3, PLCB1, GRM5, VMP1, TMEM61, LILRB4, TFDP2, APOC1, CYP4F8, ELP1, DPF3, SLC5A7, TSHR, ARHGAP35, CLPB, NCOA2, PRDM15, PRKCQ, THSD7B, DLST, GNA13, MLIP, WDR25, PLAAT5,
ZFAND4, SYNPO2, LINC00189, IL1RAP, CDH8, SEMA7A, KAZN, MAVS, TLN1, ZNF71, PTPRU, WWTR1, PLGRKT, CDC123, PYY, C8orf34, MAP3K13, SMAD6, UNC79, COL22A1, XPR1, NDUFA3, SEPTIN9, SLC35D2, PTPRN2,
AKAP12, ZMYND8, LTA4H, TSNARE1, HLA-DQB1, CD82, KLRG1, DELEC1, ZC3HAV1, TRAPPC9, APP, KLHL32, PTPRJ, FBLN5, FARP1, SLC3A1, RFC4, ULK4, KIF18B, ARHGAP8, C5, CACHD1, FAM178B, SH3PXD2B, OGFRL1,
MAP3K5, FRMD8, TRMT2A, ITGB5, IL7R, ZNF772, DENND11, LINC00466, YTHDC1, MYH2, FAM53A, HSP90AA6P, CEP350, RAB17, PCSK6, DNAH12, IPCEF1, HSP90B1, PALS1, USP34, RAPGEF2, ITPR2, TNIP1, FRMD5, LOC339975,
RAB39A, METTL2A, SPINT1, SUPT3H, GPR149, TRPM1, FRRS1L, ADAMTS2, BSG, DERA, MLF1, MAN1B1, MAP2, ARFGEF1, SHLD1, GALNT1, AIG1, SPMIP2, MAGI1, TMEM131L, SLC26A3, SHROOM3, LOC146513, XYLT1, ZMYND15,
TTLL9, BCAR3, NR2C2, EFCAB14, BBOX1, CADM1, PLK3, IMMP2L, NMU, ANGPT4, KCNE1, TTYH1, RNF144B, DNAH6, RARRES1, SMARCA4, TBL1XR1, CASZ1, LOC100507195, PCDH7, KIAA0930, LOC441601, NOP14, CAMKMT, MIA2,
SLC12A9, ETV1, GRIN2A, GARIN2, GFM1, SLC13A5, LXN, FSTL4, PLEKHG4B, MYH9, WDR64, SLC2A7, SLC17A1, HLA-DRA, CDK8, HS1BP3, KDM1A, TMEM106B, UBASH3B, ABCC6, FLT3, ALKBH6, PPM1A, SRD5A3, CHST11,
ANKFN1, TPK1, FILIP1, ADAMTSL3, ELMO1, CEP68, PXDNL, CYP2C8, ATP2A3, ZNF585B, SCNN1B, PIK3IP1, DOCK1, NTNG1, TMCO6, PAX3, MAP4K4, PPEF1, PRC1, FER1L6, EHMT2, JAML, TRPC7, MEAF6, TGFB1,
CLIP3, SUSD5, PLAGL1, COL25A1, MSC, ERLEC1, SUN5, MYH4, SRGAP1, TTC27

Gene list: abnormality of the lung
An abnormality of the lung. (Human Phenotype Ontology, HP_0002088)
Link: http://jjwanglab.org/gwasdb/gwasdb2/gwasdb2/go_trait/HP:0002088
